# voltage-gated calcium channel activity involved SA node cell action potential

Organism: Homo sapiens
Source: Gene Ontology annotations
Aspect: molecular function
Evidence codes: IEA electronic annotation; IMP mutant phenotype; ISS sequence or structural similarity

Enables the transmembrane transfer of a calcium ion by a voltage-gated channel across the plasma membrane of an SA node cardiac muscle cell that contributes to the depolarization phase of an action potential. A voltage-gated channel is a channel whose open state is dependent on the voltage across the membrane in which it is embedded.

Genes annotated directly (2):
- CACNA1D (calcium voltage-gated channel subunit alpha1 D): enables, IMP PMID:21131953; IEA
- CACNA1G (calcium voltage-gated channel subunit alpha1 G): enables, ISS

Identifier: GO:0086059
Synonyms: voltage-gated calcium channel activity involved in SA node cardiac muscle cell action potential; voltage-gated calcium channel activity involved in SAN cardiac muscle cell action potential; voltage-gated calcium channel activity involved in sinoatrial node cardiac muscle cell action potential
Parent terms: is a voltage-gated calcium channel activity involved in cardiac muscle cell action potential
